prethalamic (p3) zona limitans domain
Mus musculus (genes given as human orthologs), Harmonizome dataset Allen Brain Atlas Adult Mouse Brain Tissue Gene Expression Profiles

Set type: tissue
Association: gene-tissue associations by differential expression of gene across tissues
Measurement: gene expression by in situ hybridization

High expression (146):
- CCDC175 (coiled-coil domain containing 175)
- SAP30BP (SAP30 binding protein)
- PHETA2 (PH domain containing endocytic trafficking adaptor 2)
- OR7C2 (olfactory receptor family 7 subfamily C member 2)
- PSTPIP2 (proline-serine-threonine phosphatase interacting protein 2)
- BMPER (BMP binding endothelial regulator)
- SCIN (scinderin)
- CTRC (chymotrypsin C)
- WRN (WRN RecQ like helicase)
- OMD (osteomodulin)
- TPGS2 (tubulin polyglutamylase complex subunit 2)
- OR6A2 (olfactory receptor family 6 subfamily A member 2)
- OR1J1 (olfactory receptor family 1 subfamily J member 1)
- CETN1 (centrin 1)
- WDR62 (WD repeat domain 62)
- PNLIPRP2 (pancreatic lipase related protein 2 (gene/pseudogene))
- TPRG1 (tumor protein p63 regulated 1)
- CAMK1D (calcium/calmodulin dependent protein kinase ID)
- NUP35 (nucleoporin 35)
- OXNAD1 (oxidoreductase NAD binding domain containing 1)
- SOCS6 (suppressor of cytokine signaling 6)
- GPX1 (glutathione peroxidase 1)
- CEND1 (cell cycle exit and neuronal differentiation 1)
- ZFAT (zinc finger and AT-hook domain containing)
- KHDC4 (KH domain containing 4, pre-mRNA splicing factor)
- EXTL3 (exostosin like glycosyltransferase 3)
- PEAK1 (pseudopodium enriched atypical kinase 1)
- MAGEB18 (MAGE family member B18)
- PPARD (peroxisome proliferator activated receptor delta)
- FIGN (fidgetin, microtubule severing factor)
- GJC1 (gap junction protein gamma 1)
- PGM5 (phosphoglucomutase 5)
- TIPRL (TOR signaling pathway regulator)
- SURF6 (surfeit 6)
- TNNT1 (troponin T1, slow skeletal type)
- IRF6 (interferon regulatory factor 6)
- CECR2 (CECR2 histone acetyl-lysine reader)
- LANCL3 (LanC like family member 3)
- TM7SF3 (transmembrane 7 superfamily member 3)
- IRF2 (interferon regulatory factor 2)
- ABHD16B (abhydrolase domain containing 16B)
- RABGAP1L (RAB GTPase activating protein 1 like)
- GZMA (granzyme A)
- SERPINB2 (serpin family B member 2)
- LRRC38 (leucine rich repeat containing 38)
- LRRD1 (leucine rich repeats and death domain containing 1)
- ARHGEF26 (Rho guanine nucleotide exchange factor 26)
- IAH1 (isoamyl acetate hydrolyzing esterase 1 (putative))
- HMCES (5-hydroxymethylcytosine binding, ES cell specific)
- TEX12 (testis expressed 12)
- MANEA (mannosidase endo-alpha)
- SPZ1 (spermatogenic leucine zipper 1)
- THEMIS (thymocyte selection associated)
- HCRT (hypocretin neuropeptide precursor)
- SRA1 (steroid receptor RNA activator 1)
- WDR5 (WD repeat domain 5)
- ANKMY1 (ankyrin repeat and MYND domain containing 1)
- FHDC1 (FH2 domain containing 1)
- TRIM33 (tripartite motif containing 33)
- PCDHA1 (protocadherin alpha 1)
- SLC45A1 (solute carrier family 45 member 1)
- CASP16P (caspase 16, pseudogene)
- TAGAP (T cell activation RhoGTPase activating protein)
- MTUS2 (microtubule associated scaffold protein 2)
- BRI3BP (BRI3 binding protein)
- VEGFC (vascular endothelial growth factor C)
- HR (HR lysine demethylase and nuclear receptor corepressor)
- EFCC1 (EF-hand and coiled-coil domain containing 1)
- ABHD12B (abhydrolase domain containing 12B)
- GLP2R (glucagon like peptide 2 receptor)
- NEK1 (NIMA related kinase 1)
- VANGL1 (VANGL planar cell polarity protein 1)
- SPATA4 (spermatogenesis associated 4)
- EIF4G1 (eukaryotic translation initiation factor 4 gamma 1)
- MCAT (malonyl-CoA-acyl carrier protein transacylase)
- TP73 (tumor protein p73)
- OSR2 (odd-skipped related transciption factor 2)
- TMEM116 (transmembrane protein 116)
- ACKR3 (atypical chemokine receptor 3)
- VCL (vinculin)
- VSIG8 (V-set and immunoglobulin domain containing 8)
- SQSTM1 (sequestosome 1)
- TRIM65 (tripartite motif containing 65)
- DNAH10 (dynein axonemal heavy chain 10)
- F2R (coagulation factor II thrombin receptor)
- LEF1 (lymphoid enhancer binding factor 1)
- POLR2G (RNA polymerase II subunit G)
- EML3 (EMAP like 3)
- TELO2 (telomere maintenance 2)
- SAMD5 (sterile alpha motif domain containing 5)
- PKP2 (plakophilin 2)
- SLC23A1 (solute carrier family 23 member 1)
- GLRX2 (glutaredoxin 2)
- C3orf18 (chromosome 3 open reading frame 18)
- TAF7L (TATA-box binding protein associated factor 7 like)
- GBE1 (1,4-alpha-glucan branching enzyme 1)
- BRF2 (BRF2 general transcription factor IIIB subunit)
- ERO1B (endoplasmic reticulum oxidoreductase 1 beta)
- DLAT (dihydrolipoamide S-acetyltransferase)
- MYCL (MYCL proto-oncogene, bHLH transcription factor)
- PLCH1 (phospholipase C eta 1)
- ERCC3 (ERCC excision repair 3, TFIIH core complex helicase subunit)
- RAB37 (RAB37, member RAS oncogene family)
- WFDC5 (WAP four-disulfide core domain 5)
- GABBR2 (gamma-aminobutyric acid type B receptor subunit 2)
- RAMP3 (receptor activity modifying protein 3)
- TRMT10C (tRNA methyltransferase 10C, mitochondrial RNase P subunit)
- IGFALS (insulin like growth factor binding protein acid labile subunit)
- EVA1B (eva-1 homolog B)
- AK4 (adenylate kinase 4)
- TAS2R4 (taste 2 receptor member 4)
- CHCHD5 (coiled-coil-helix-coiled-coil-helix domain containing 5)
- NUP37 (nucleoporin 37)
- KLK8 (kallikrein related peptidase 8)
- SECISBP2L (SECIS binding protein 2 like)
- CKAP4 (cytoskeleton associated protein 4)
- ADARB2 (adenosine deaminase RNA specific B2 (inactive))
- OGFRL1 (opioid growth factor receptor like 1)
- RBP2 (retinol binding protein 2)
- MEIOB (meiosis specific with OB-fold)
- SLC16A8 (solute carrier family 16 member 8)
- RRP9 (ribosomal RNA processing 9, U3 small nucleolar RNA binding protein)
- IL17RE (interleukin 17 receptor E)
- SPTLC2 (serine palmitoyltransferase long chain base subunit 2)
- IQCH (IQ motif containing H)
- BORCS5 (BLOC-1 related complex subunit 5)
- CPA3 (carboxypeptidase A3)
- NDUFB7 (NADH:ubiquinone oxidoreductase subunit B7)
- ADAMTS19 (ADAM metallopeptidase with thrombospondin type 1 motif 19)
- ADORA1 (adenosine A1 receptor)
- COX7A2 (cytochrome c oxidase subunit 7A2)
- TCN2 (transcobalamin 2)
- LNX1 (ligand of numb-protein X 1)
- RAP1B (RAP1B, member of RAS oncogene family)
- LAMP2 (lysosome associated membrane protein 2)
- ACSL4 (acyl-CoA synthetase long chain family member 4)
- SH3D19 (SH3 domain containing 19)
- AP1S3 (adaptor related protein complex 1 subunit sigma 3)
- NCEH1 (neutral cholesterol ester hydrolase 1)
- TMPRSS3 (transmembrane serine protease 3)
- PMCH (pro-melanin concentrating hormone)
- CFAP70 (cilia and flagella associated protein 70)
- REPS2 (RALBP1 associated Eps domain containing 2)
- ZNF616 (zinc finger protein 616)
- CSRP1 (cysteine and glycine rich protein 1)
- PIN4 (peptidylprolyl cis/trans isomerase, NIMA-interacting 4)

Low expression (147):
- TATDN3 (TatD DNase domain containing 3)
- ZFP82 (ZFP82 zinc finger protein)
- PPP1R3B (protein phosphatase 1 regulatory subunit 3B)
- PKD1L3 (polycystin 1 like 3, transient receptor potential channel interacting)
- OR10S1 (olfactory receptor family 10 subfamily S member 1)
- SLC6A14 (solute carrier family 6 member 14)
- KRT32 (keratin 32)
- LEO1 (LEO1 component of Paf1/RNA polymerase II complex)
- NUDCD2 (NudC domain containing 2)
- MYO15A (myosin XVA)
- SHROOM1 (shroom family member 1)
- SLC25A24 (solute carrier family 25 member 24)
- TNFSF18 (TNF superfamily member 18)
- CIMAP1C (ciliary microtubule associated protein 1C)
- DIPK2A (divergent protein kinase domain 2A)
- PLSCR1 (phospholipid scramblase 1)
- C1orf52 (chromosome 1 open reading frame 52)
- SUSD3 (sushi domain containing 3)
- SLC9B1 (solute carrier family 9 member B1)
- SOX5 (SRY-box transcription factor 5)
- KDM2B (lysine demethylase 2B)
- DDIT4L (DNA damage inducible transcript 4 like)
- CLEC4A (C-type lectin domain family 4 member A)
- KBTBD12 (kelch repeat and BTB domain containing 12)
- PUDP (pseudouridine 5'-phosphatase)
- IGBP1 (immunoglobulin binding protein 1)
- FTCD (formimidoyltransferase cyclodeaminase)
- PRKAG3 (protein kinase AMP-activated non-catalytic subunit gamma 3)
- CXCR2 (C-X-C motif chemokine receptor 2)
- SLC22A1 (solute carrier family 22 member 1)
- DPPA4 (developmental pluripotency associated 4)
- PLA2G4A (phospholipase A2 group IVA)
- GCNT2 (glucosaminyl (N-acetyl) transferase 2 (I blood group))
- DUOXA2 (dual oxidase maturation factor 2)
- MRGPRX2 (MAS related GPR family member X2)
- RRAS (RAS related)
- INHBE (inhibin subunit beta E)
- UBE2L6 (ubiquitin conjugating enzyme E2 L6)
- MYO1A (myosin IA)
- SNX4 (sorting nexin 4)
- MCEMP1 (mast cell expressed membrane protein 1)
- PARP9 (poly(ADP-ribose) polymerase family member 9)
- RUBCNL (rubicon like autophagy enhancer)
- TMEM181 (transmembrane protein 181)
- GTF2A2 (general transcription factor IIA subunit 2)
- TMEM117 (transmembrane protein 117)
- RNF213 (ring finger protein 213)
- SLC22A2 (solute carrier family 22 member 2)
- LRRC14B (leucine rich repeat containing 14B)
- B3GALT4 (beta-1,3-galactosyltransferase 4)
- OR4D5 (olfactory receptor family 4 subfamily D member 5)
- FASTKD5 (FASTK mitochondrial RNA regulator 5)
- ZNF608 (zinc finger protein 608)
- KDM8 (lysine demethylase 8 (putative))
- C2CD4A (C2 calcium dependent domain containing 4A)
- GSTA3 (glutathione S-transferase alpha 3)
- MMP19 (matrix metallopeptidase 19)
- GRM2 (glutamate metabotropic receptor 2)
- PATL1 (PAT1 homolog 1, processing body mRNA decay factor)
- PCDHB5 (protocadherin beta 5)
- STMND1 (stathmin domain containing 1)
- WDR27 (WD repeat domain 27)
- HCRTR2 (hypocretin receptor 2)
- HSD3B1 (hydroxy-delta-5-steroid dehydrogenase, 3 beta- and steroid delta-isomerase 1)
- GP9 (glycoprotein IX platelet)
- CASP14 (caspase 14)
- RAB32 (RAB32, member RAS oncogene family)
- TMPRSS11F (transmembrane serine protease 11F)
- TNFRSF11B (TNF receptor superfamily member 11b)
- PRKCA (protein kinase C alpha)
- GPC2 (glypican 2)
- CLN3 (CLN3 lysosomal/endosomal transmembrane protein, battenin)
- FNDC11 (fibronectin type III domain containing 11)
- RBM4B (RNA binding motif protein 4B)
- TAS2R46 (taste 2 receptor member 46)
- CHIA (chitinase acidic)
- FAM124B (family with sequence similarity 124 member B)
- EXD1 (exonuclease 3'-5' domain containing 1)
- STKLD1 (serine/threonine kinase like domain containing 1)
- PJVK (pejvakin)
- CDKN1A (cyclin dependent kinase inhibitor 1A)
- SLC5A2 (solute carrier family 5 member 2)
- AVPR2 (arginine vasopressin receptor 2)
- AFM (afamin)
- ASB5 (ankyrin repeat and SOCS box containing 5)
- EPGN (epithelial mitogen)
- ELF3 (E74 like ETS transcription factor 3)
- ERICH1 (glutamate rich 1)
- KLK3 (kallikrein related peptidase 3)
- ADAM33 (ADAM metallopeptidase domain 33)
- LAIR1 (leukocyte associated immunoglobulin like receptor 1)
- MED9 (mediator complex subunit 9)
- MEIG1 (meiosis/spermiogenesis associated 1)
- CD96 (CD96 molecule)
- CYTIP (cytohesin 1 interacting protein)
- SH2D1A (SH2 domain containing 1A)
- SLC22A12 (solute carrier family 22 member 12)
- ING5 (inhibitor of growth family member 5)
- KRT75 (keratin 75)
- SLA (Src like adaptor)
- ZNF595 (zinc finger protein 595)
- SOCS3 (suppressor of cytokine signaling 3)
- FAM169A (family with sequence similarity 169 member A)
- TNNI3 (troponin I3, cardiac type)
- GIPC2 (GIPC PDZ domain containing family member 2)
- PTPRU (protein tyrosine phosphatase receptor type U)
- LAMA3 (laminin subunit alpha 3)
- FOXS1 (forkhead box S1)
- HOXB3 (homeobox B3)
- TMBIM4 (transmembrane BAX inhibitor motif containing 4)
- P2RX2 (purinergic receptor P2X 2)
- SEMA4C (semaphorin 4C)
- AXDND1 (axonemal dynein light chain domain containing 1)
- OR13J1 (olfactory receptor family 13 subfamily J member 1)
- RPL12 (ribosomal protein L12)
- COX16 (cytochrome c oxidase assembly factor COX16)
- MYO3A (myosin IIIA)
- FBXO24 (F-box protein 24)
- F10 (coagulation factor X)
- PSAPL1 (prosaposin like 1)
- MKRN2OS (MKRN2 opposite strand)
- DET1 (DET1 partner of COP1 E3 ubiquitin ligase)
- GATC (glutamyl-tRNA amidotransferase subunit C)
- HUNK (hormonally up-regulated Neu-associated kinase)
- CABYR (calcium binding tyrosine phosphorylation regulated)
- ZNF182 (zinc finger protein 182)
- TTC24 (tetratricopeptide repeat domain 24)
- ERAS (ES cell expressed Ras)
- TAS2R1 (taste 2 receptor member 1)
- BCL6 (BCL6 transcription repressor)
- LYZL4 (lysozyme like 4)
- MOGAT1 (monoacylglycerol O-acyltransferase 1)
- SLC60A2 (solute carrier family 60 member 2)
- SPX (spexin hormone)
- CLEC1A (C-type lectin domain family 1 member A)
- STK40 (serine/threonine kinase 40)
- PSMG2 (proteasome assembly chaperone 2)
- SFRP4 (secreted frizzled related protein 4)
- CTSE (cathepsin E)
- APCS (amyloid P component, serum)
- GLOD5 (glyoxalase domain containing 5)
- KCNQ4 (potassium voltage-gated channel subfamily Q member 4)
- RAB29 (RAB29, member RAS oncogene family)
- TLR7 (toll like receptor 7)
- ACSM4 (acyl-CoA synthetase medium chain family member 4)
- ABCC9 (ATP binding cassette subfamily C member 9)
- FERMT3 (FERM domain containing kindlin 3)
